GAD2 (Homo sapiens): relations recorded in MSigDB transcription factor motif sets

GAD2 has its expression controlled by AHR; ESR1; ETS2; FOXO4; HSF1; TCF3.